# recycling endosome to Golgi transport

Organism: Gallus gallus
Source: Gene Ontology annotations
Aspect: biological process
Evidence codes: IBA biological aspect of ancestor; IEA electronic annotation

The directed movement of substances from recycling endosomes to the Golgi.

Genes annotated directly (2):
- GCC2 (GRIP and coiled-coil domain containing 2): involved in, IBA; IEA
- TBC1D14 (TBC1 domain family member 14): involved in, IEA

Identifier: GO:0071955
Parent terms: is a retrograde transport, endosome to Golgi; is a Golgi vesicle transport
